ray precursor cell
Caenorhabditis elegans, WormBase anatomy annotations

Precursor cell of the male sensory ray (R1-R9).

Identifier: WBbt:0006931
Parent terms: is a male-specific; is a blast cell
Child terms with annotated genes: R1 (6); R2 (6); R3 (7); R4 (7); R5 (7); R6 (7); R7 (6); R8 (6); R9 (6)

Genes expressed here (1):
- acn-1 (Inactive angiotensin-converting enzyme-related protein): WBPaper00006295

Further genes annotated to more specific terms (7):
hlh-2, lin-32, rnt-1, egl-5, mab-20, bro-1, madd-2
